Organism: Xenopus laevis
Source: Alliance of Genome Resources disease annotations
Evidence codes: IEA electronic annotation

Associated genes (1):
- nme5.L (NME/NM23 family member 5 L homeolog): implicated via orthology, IEA based on NME5 (Hsa)

Disease: primary ciliary dyskinesia 48
A primary ciliary dyskinesia characterized by recurrent upper and lower respiratory infections due to impaired ciliary movement and clearance, resulting from defects in the radial spokes and central pairs of microtubules in motile cilia that has material basis in homozygous mutation in the NME5 gene on chromosome 5q31. Situs abnormalities have not been reported.
Identifier: DOID:0070761
Synonyms: CILD48; primary ciliary dyskinesia-48 without situs inversus
Parent terms: is a autosomal recessive disease; is a primary ciliary dyskinesia
